Organism: Homo sapiens
Source: Harmonizome dataset Pathway Commons Protein-Protein Interactions
Set type: interacting protein
Association: protein-protein associations from low-throughput or high-throughput protein-protein interaction data
Measurement: association by data aggregation

Genes (125):
ARMC8 ATP2B1 ATP2B2 ATP2B3 ATP2B4 BLOC1S2 BMPR1B CACNA1A CACNA1B CACNA1C CACNA1D CACNA1E CACNA2D2 CACNA2D3 CACNB1 CACNB2 CACNB3 CACNB4 CACNG2 CACNG4 CATSPER1 CATSPER2 CATSPER3 CATSPER4 CATSPERB
CATSPERD CATSPERG CCDC85B CHD3 CLIC2 CLIP4 CNGA1 CNGB1 DDX5 EEF1G FAF1 FKBP1B FXR2 FYN HAP1 HMGXB4 HSP90AB1 HTR3A HTR3B HTR3C HTR3D IMMT ITPR1 ITPR2 ITPR3
KAT5 LARP1 MARS1 MCOLN1 MCOLN2 MCOLN3 MYOM2 NACAD NAGK NINL ORAI1 OSBP2 OSM P2RX1 PI4KA PLEKHF1 PNMA1 PPFIA1 PRKG1 PSMC5 RYR1 RYR2 RYR3 SEC31A SERPINA4
SH3GL3 SMAD1 SMAD2 SMURF1 SMURF2 SNW1 SRI STIM1 TGFBR1 TMEM98 TNNC1 TNNI1 TNNI2 TNNI3 TPCN1 TPCN2 TPM1 TRA2A TRDN TRIM63 TRPA1 TRPC1 TRPC3 TRPC4 TRPC4AP
TRPC5 TRPC6 TRPC7 TRPM1 TRPM2 TRPM3 TRPM6 TRPM7 TRPM8 TRPV1 TRPV2 TRPV3 TRPV4 TRPV5 TRPV6 TULP3 UBC UBE2D1 VIM WDCP ZC3H15 ZKSCAN5 ZMYND19 ZNF250 ZNF768

Gene list: TNNT1
troponin T type 1 (skeletal, slow). This gene encodes a protein that is a subunit of troponin, which is a regulatory complex located on the thin filament of the sarcomere. This complex regulates striated muscle contraction in response to fluctuations in intracellular calcium concentration. This complex is composed of three subunits: troponin C, which binds calcium, troponin T, which binds tropomyosin, and troponin I, which is an inhibitory subunit. This protein is the slow skeletal troponin T subunit. Mutations in this gene cause nemaline myopathy type 5, also known as Amish nemaline myopathy, a neuromuscular disorder characterized by muscle weakness and rod-shaped, or nemaline, inclusions in skeletal muscle fibers which affects infants, resulting in death due to respiratory insufficiency, usually in the second year. Multiple transcript variants encoding different isoforms have been found for this gene. [provided by RefSeq, Jul 2008] (NCBI Entrez Gene Database, 7138)
Link: http://www.ncbi.nlm.nih.gov/gene/7138
